Compound: 136572-09-3
Species: Homo sapiens
Database: DSigDB
Evidence: text mining of abstracts

Genes named with it (70):
- AURKB (aurora kinase B): PMID 20511137, 21787264, 20957480, 20406168, 22960892, 23898114
- H2AX (H2A.X variant histone): PMID 21227924, 23540347, 22105790, 20551639, 21619602, 20580854
- OPTN (optineurin): PMID 20025849, 23338968, 22699823, 20008624, 22701615, 20630823
- PIK3CD (phosphatidylinositol-4,5-bisphosphate 3-kinase catalytic subunit delta): PMID 23722667, 22638623, 21325073, 22270257, 23520486, 24692733
- ALB (albumin): PMID 21953502, 20553384, 23013140, 23839775, 23233044, 24179314
- CYREN (cell cycle regulator of NHEJ): PMID 21224297, 21263095, 24322542, 24675671, 21279815, 21499558
- TOP1 (DNA topoisomerase I): PMID 19931604, 24256029, 22049384, 22171973, 22934142, 23028879
- KRT6B (keratin 6B): PMID 21861128, 21161529, 21965780, 21340668, 23400732, 22825584
- TSC1 (TSC complex subunit 1): PMID 21955833, 21529984, 21926398, 23983256, 21194879
- TP53 (tumor protein p53): PMID 20164124, 25064805, 22721392, 22898888, 24924261, 24004722
- PTEN (phosphatase and tensin homolog): PMID 21119032, 24187456, 21439039, 20947270, 20189053, 22672749
- CSF3 (colony stimulating factor 3): PMID 24523620, 20225329, 22415148, 22535333, 20647930
- TRAPPC9 (trafficking protein particle complex subunit 9): PMID 19617306, 23532629, 19819285, 22959246, 21098876, 24968890
- CYGB (cytoglobin): PMID 19835560, 23394826, 20716241, 20195169, 24926542, 22139684
- INS (insulin): PMID 23233861, 22190039, 22190039, 20089364, 24292186
- LDHA (lactate dehydrogenase A): PMID 20386306, 21729676, 20184242, 25081726, 24634931
- BCL2 (BCL2 apoptosis regulator): PMID 20704575, 24959385, 24190390, 21971946, 21098876
- BRCA1 (BRCA1 DNA repair associated): PMID 21659785, 24231711, 23517622, 23028879, 24047787, 23863664
- EGFR (epidermal growth factor receptor): PMID 21559018, 23478150, 20968146, 20495306, 20870923, 23852648
- DPYS (dihydropyrimidinase): PMID 20205661, 20637356, 20513938, 20679599, 23884439, 20385995
- CHEK1 (checkpoint kinase 1): PMID 22929806, 22111927, 22446188, 22446188, 20053762, 19739070
- PR@: PMID 19783319, 20159719, 20098064, 21224641, 23291073, 22946345
- COG3 (component of oligomeric golgi complex 3): PMID 24263065, 24940606, 22228631, 21104178, 23722667, 24743706
- RPN2 (ribophorin II): PMID 21340666, 21918342, 22993378, 21327443, 21945893, 24929164
- CDT1 (chromatin licensing and DNA replication factor 1): PMID 21733405, 21733405, 21787264, 21529984, 20701553, 23953030
- ENO1 (enolase 1): PMID 22701038, 20104011, 24594772, 20154478, 20590915
- IFNA1 (interferon alpha 1): PMID 20225907, 20530282, 23898098, 19652968, 24231454, 23236239
- GYPE (glycophorin E (MNS blood group)): PMID 20235794, 20335017, 19931604, 20602618, 22077505, 23756919
- PGF (placental growth factor): PMID 23102896, 23444216, 20008624, 24445500, 24368879, 23179335
- NFKBIL1 (NFKB inhibitor like 1): PMID 23620484, 23620484, 24194565, 24194565, 24143213, 23921491
- ABCG2 (ATP binding cassette subfamily G member 2 (JR blood group)): PMID 23564776, 20663031, 23384250, 23387089, 22882086, 19495753
- MGMT (O-6-methylguanine-DNA methyltransferase): PMID 20924375, 24417499, 21776193, 23175182, 21442438
- IL2 (interleukin 2): PMID 23770716, 23445638, 21562945, 22576349, 20820907
- MSH2 (mutS homolog 2): PMID 20840074, 19739070, 23653048, 24466541, 24466541, 23724141
- TYMS (thymidylate synthetase): PMID 22133572, 21205745, 22181013, 20205661, 20628391, 21273624
- TDP1 (tyrosyl-DNA phosphodiesterase 1): PMID 20602618, 22788763, 21227924, 24794403, 24794403, 23913164
- ERBB2 (erb-b2 receptor tyrosine kinase 2): PMID 20238327, 22446188, 22454224, 21303981, 21335337, 22389470
- DHDDS (dehydrodolichyl diphosphate synthase subunit): PMID 24878199, 21210765, 20025849, 21403457, 21935577, 24173769
- NRAS (NRAS proto-oncogene, GTPase): PMID 23722667, 23041588, 24968756, 23725851, 23666916
- CEACAM3 (CEA cell adhesion molecule 3): PMID 22622469, 21033225, 24755745, 21980258, 21975318, 22747970
- SCARNA5 (small Cajal body-specific RNA 5): PMID 22213469, 20068081, 20167811, 20066473, 20415520
- PHETA1 (PH domain containing endocytic trafficking adaptor 1): PMID 19931604, 23480903, 24050552, 24699684, 24194565, 24195516
- HLP (hyperkeratosis lenticularis perstans): PMID 23162896, 21733184, 23394826, 20068078, 20504912, 20504912
- VEGFA (vascular endothelial growth factor A): PMID 20172201, 22229270, 21205068, 23226044, 20108991, 20001430
- CDKN2A (cyclin dependent kinase inhibitor 2A): PMID 20164124, 24804210, 22898888, 24799460, 21286718, 23291718
- XRCC1 (X-ray repair cross complementing 1): PMID 20602618, 24525731, 23543295, 22909207, 24856239
- KDR (kinase insert domain receptor): PMID 24605771, 20479404, 20479404, 21854597, 21999177, 22139032
- PLXNA3 (plexin A3): PMID 22127346, 21212430, 21575503, 23010852, 21811425, 25099765
- SLC52A2 (solute carrier family 52 member 2): PMID 23162896, 23162896, 21733184, 22204136, 20504912, 20196838
- FLT1 (fms related receptor tyrosine kinase 1): PMID 24347491, 21046105, 21854597, 21999177, 22139032, 21744079
- CROT (carnitine O-octanoyltransferase): PMID 22551773, 21567204, 21839460, 24194565, 24167321, 22238072
- CASP3 (caspase 3): PMID 22167582, 20015864, 20704575, 20704575, 21036702, 22052463
- MAPK3 (mitogen-activated protein kinase 3): PMID 21237253, 21390185, 23544165, 23291718, 23393334, 23393334
- AK5 (adenylate kinase 5): PMID 20405511, 21290246, 20495918, 23921573, 25038824, 24968890
- MTHFR (methylenetetrahydrofolate reductase): PMID 20205661, 24338217, 20385995, 22045187, 23407049, 22044939
- TENM1 (teneurin transmembrane protein 1): PMID 20977278, 24119900, 23649448, 24548447, 22996779, 22419291
- IKZF3 (IKAROS family zinc finger 3): PMID 21750558, 21861888, 21300933, 22219013, 24146196, 22699811
- CYP2C8 (cytochrome P450 family 2 subfamily C member 8): PMID 21473286, 23233861, 22754069, 20205661, 19835560, 21216137
- ELF3 (E74 like ETS transcription factor 3): PMID 21999765, 24959385, 24173769, 22469241, 23006513, 23029106
- HBB (hemoglobin subunit beta): PMID 22412140, 20553384, 24755745, 23532629, 24571893, 21729676
- POLD4 (DNA polymerase delta 4, accessory subunit): PMID 23422270, 22898888, 21159664, 22647487, 23960095
- ERCC1 (ERCC excision repair 1, endonuclease non-catalytic subunit): PMID 24548447, 23517622, 23762305, 22181013, 23209813, 25083297
- EGF (epidermal growth factor): PMID 23197882, 24701697, 21119032, 22699823, 24936228, 22118923
- ABCC2 (ATP binding cassette subfamily C member 2): PMID 21674030, 20602618, 23953030, 21733184, 22201120, 22580657
- IGLL3P (immunoglobulin lambda like polypeptide 3, pseudogene): PMID 24596626, 21084813, 22782331, 20616701, 21968255, 24758527
- DDR2 (discoidin domain receptor tyrosine kinase 2): PMID 21046105, 24192770, 22206574, 21819606, 21742432, 21482024
- UGT1A10 (UDP glucuronosyltransferase family 1 member A10): PMID 24834123, 23789755, 24453052, 20406851, 20406851, 20406851
- PPARG (peroxisome proliferator activated receptor gamma): PMID 22560921, 21545334, 20940716, 20025849, 23444216, 22206574
- HRAS (HRas proto-oncogene, GTPase): PMID 21652203, 22753904, 23514584, 23328486, 20304778, 23859115
- PARP2 (poly(ADP-ribose) polymerase 2): PMID 21325073, 24798549, 22330607, 23007316, 21042746, 23913164
